Organism: Homo sapiens
Source: miEAA, miRTarBase mature

microRNAs (25):
hsa-miR-124-3p, hsa-miR-1268a, hsa-miR-1268b, hsa-miR-129-5p, hsa-miR-214-5p, hsa-miR-24-3p, hsa-miR-33a-5p, hsa-miR-33b-5p, hsa-miR-3680-3p, hsa-miR-4276, hsa-miR-4284, hsa-miR-4302, hsa-miR-450b-5p, hsa-miR-507, hsa-miR-510-5p, hsa-miR-512-5p, hsa-miR-557, hsa-miR-5690, hsa-miR-6514-3p, hsa-miR-6733-3p, hsa-miR-6811-3p, hsa-miR-6821-5p, hsa-miR-6847-3p, hsa-miR-7977, hsa-miR-8485

microRNA set: RAET1E
